GNPAT
Homo sapiens, Enrichr library BioPlex 2017

Set type: proteins that physically interact with the named protein or belong to its complex
Resource: http://bioplex.hms.harvard.edu/

Genes (22):
IL1R2, BSG, ENPP6, PROSER2, MINDY2, PVR, SCGB2A2, GRPR, PACC1, C3AR1, HDAC10, ZNF544, C1QTNF2, LYPD3, FAM131B, DCAF11, SLC39A4, DNAAF8, ODAD4, FANCE, SLC7A1, LYPD4
